rnh1
Homo sapiens, Harmonizome dataset GeneRIF Biological Term Annotations

ribonuclease/angiogenin inhibitor 1. Placental ribonuclease inhibitor (PRI) is a member of a family of proteinaceous cytoplasmic RNase inhibitors that occur in many tissues and bind to both intracellular and extracellular RNases (summarized by Lee et al., 1988 [PubMed 3219362]). In addition to control of intracellular RNases, the inhibitor may have a role in the regulation of angiogenin (MIM 105850). Ribonuclease inhibitor, of 50,000 Da, binds to ribonucleases and holds them in a latent form. Since neutral and alkaline ribonucleases probably play a critical role in the turnover of RNA in eukaryotic cells, RNH may be essential for control of mRNA turnover; the interaction of eukaryotic cells with ribonuclease may be reversible in vivo.[supplied by OMIM, Jul 2010] (NCBI Entrez Gene Database, 6050)

Set type: biological term
Association: gene-biological term associations from literature-supported statements describing functions of genes
Measurement: association by literature curation

Genes (5):
- DROSHA (drosha ribonuclease III)
- MIR21 (microRNA 21)
- PTEN (phosphatase and tensin homolog)
- RNASE7 (ribonuclease A family member 7)
- RNH1 (ribonuclease/angiogenin inhibitor 1)
